KLF3-AS1
Homo sapiens, Enrichr library lncHUB lncRNA Co-Expression

Set type: genes whose expression correlates most with the named gene across public RNA-seq samples
Resource: https://amp.pharm.mssm.edu/lnchub/

Genes (100):
- CLK1 (CDC like kinase 1)
- GOLGA8Q (golgin A8 family member Q)
- LENG8 (leukocyte receptor cluster member 8)
- ZNF493 (zinc finger protein 493)
- AGAP4 (ArfGAP with GTPase domain, ankyrin repeat and PH domain 4)
- ANKRD11 (ankyrin repeat domain 11)
- ANKAR (ankyrin and armadillo repeat containing)
- DMTF1 (cyclin D binding myb like transcription factor 1)
- MSH5 (mutS homolog 5)
- NPIPA1 (nuclear pore complex interacting protein family member A1)
- FNBP4 (formin binding protein 4)
- TEX52 (testis expressed 52)
- LRRC37A3 (leucine rich repeat containing 37 member A3)
- WDR27 (WD repeat domain 27)
- NKTR (natural killer cell triggering receptor)
- GOLGA8N (golgin A8 family member N)
- INO80D (INO80 complex subunit D)
- TSSK4 (testis specific serine kinase 4)
- ZNF141 (zinc finger protein 141)
- KMT2A (lysine methyltransferase 2A)
- RGL4 (ral guanine nucleotide dissociation stimulator like 4)
- SREK1 (splicing regulatory glutamic acid and lysine rich protein 1)
- NPIPB9 (nuclear pore complex interacting protein family member B9)
- ATXN2 (ataxin 2)
- DIP2A (DIP2 acetate--CoA ligase A)
- OGT (O-linked N-acetylglucosamine (GlcNAc) transferase)
- HECTD4 (HECT domain E3 ubiquitin protein ligase 4)
- CARF (calcium responsive transcription factor)
- GOLGA8K (golgin A8 family member K)
- GPR135 (G protein-coupled receptor 135)
- ZNF70 (zinc finger protein 70)
- KANSL1 (KAT8 regulatory NSL complex subunit 1)
- TAS2R5 (taste 2 receptor member 5)
- ATG16L2 (autophagy related 16 like 2)
- ZNF445 (zinc finger protein 445)
- ABHD18 (abhydrolase domain containing 18)
- FAM186B (family with sequence similarity 186 member B)
- DNAH1 (dynein axonemal heavy chain 1)
- SPDYE21 (speedy/RINGO cell cycle regulator family member E21)
- ZMYM6 (zinc finger MYM-type containing 6)
- RBM26 (RNA binding motif protein 26)
- ZNF8 (zinc finger protein 8)
- ZNF660 (zinc finger protein 660)
- KLHDC1 (kelch domain containing 1)
- LRRC37A (leucine rich repeat containing 37A)
- ARID4A (AT-rich interaction domain 4A)
- AGO3 (argonaute RISC catalytic component 3)
- NPIPB5 (nuclear pore complex interacting protein family member B5)
- NPHP3 (nephrocystin 3)
- MROH7 (maestro heat like repeat family member 7)
- GOLGA8R (golgin A8 family member R)
- MYO15B (myosin XVB)
- ZNF852 (zinc finger protein 852)
- NR2C2 (nuclear receptor subfamily 2 group C member 2)
- RBM25 (RNA binding motif protein 25)
- NPIPB4 (nuclear pore complex interacting protein family member B4)
- TRIM73 (tripartite motif containing 73)
- RREB1 (ras responsive element binding protein 1)
- TSSK3 (testis specific serine kinase 3)
- ZFP36L2 (ZFP36 like 2 zinc finger CCCH-type)
- NCOR1 (nuclear receptor corepressor 1)
- ZNF506 (zinc finger protein 506)
- TUT4 (terminal uridylyl transferase 4)
- RNPC3 (RNA binding region (RNP1, RRM) containing 3)
- TNRC18 (trinucleotide repeat containing 18)
- GOLGA8T (golgin A8 family member T)
- GOLGA8O (golgin A8 family member O)
- TNRC6B (trinucleotide repeat containing adaptor 6B)
- FAM229A (family with sequence similarity 229 member A)
- NPIPB8 (nuclear pore complex interacting protein family member B8)
- MZF1 (myeloid zinc finger 1)
- TAS2R10 (taste 2 receptor member 10)
- ARL17A (ARF like GTPase 17A)
- GOLGA8H (golgin A8 family member H)
- RSRP1 (arginine and serine rich protein 1)
- SRRM2 (serine/arginine repetitive matrix 2)
- KMT2D (lysine methyltransferase 2D)
- L3MBTL1 (L3MBTL histone methyl-lysine binding protein 1)
- NPIPB2 (nuclear pore complex interacting protein family member B2)
- BAZ2B (bromodomain adjacent to zinc finger domain 2B)
- RBM5 (RNA binding motif protein 5)
- ARL17B (ARF like GTPase 17B)
- ARID1B (AT-rich interaction domain 1B)
- LRRC37B (leucine rich repeat containing 37B)
- AGAP5 (ArfGAP with GTPase domain, ankyrin repeat and PH domain 5)
- LRRC37A2 (leucine rich repeat containing 37 member A2)
- DDX17 (DEAD-box helicase 17)
- SRRM1 (serine and arginine repetitive matrix 1)
- EBLN2 (endogenous Bornavirus like nucleoprotein 2)
- CATSPER2 (cation channel sperm associated 2)
- ZNF169 (zinc finger protein 169)
- TUBGCP6 (tubulin gamma complex component 6)
- NAA16 (N-alpha-acetyltransferase 16, NatA auxiliary subunit)
- PIAS1 (protein inhibitor of activated STAT 1)
- NUTM2G (NUT family member 2G)
- MAVS (mitochondrial antiviral signaling protein)
- SLC35E2A (solute carrier family 35 member E2A (pseudogene))
- PNISR (PNN interacting serine and arginine rich protein)
- ZMAT1 (zinc finger matrin-type 1)
- RBM33 (RNA binding motif protein 33)
